SIX4 (SIX homeobox 4)
Homo sapiens, ChEA3, GTEx co-expression library

Content: the 300 genes whose expression follows the factor's most closely across GTEx samples

Co-expressed genes (300):
KLHL41, RYR1, FHL3, LBX1, STAC3, SIX1, POPDC3, MAPK12, JSRP1, RAD23A, MYOZ1, CHRNB1, PYGM, RAPSN, TRDN, KCNJ11, ECPAS, RPUSD4, CACNG6, USO1, USP13, OPTN, DCAF6, TMOD4, UTP11,
JPH1, UCP3, ENO3, PROB1, PYGO1, PHKA1, SMTNL2, CKM, ASB8, HJV, DUSP13B, MRLN, TRIM72, EYA4, CAND2, OBSCN, ANKRD23, KPNA3, TTN, ADSL, PGM1, ASB12, MYF6, CUL5, MYBPC1,
SYPL2, MNAT1, LINGO4, EGLN1, KPNA1, CACNG1, UBR3, MYPN, TNNC2, ANKRD39, TMEM38A, TNNI2, MAFA, FEM1A, KCNA7, TMEM233, ITIH6, RNF123, BIN1, KEAP1, BTBD1, P2RX6, ART1, LINC01372, KLHL40,
CMYA5, BEST3, IP6K3, ASB2, FXR1, PHTF2, TRIM54, MYL1, TAF12-DT, MYBPC2, ZYG11B, IDI2, LRRC2, PRECSIT, CAP2, TNNT1, COQ8A, CLTCL1, UBFD1, TNNT3, NEDD4, PFKM, KLHL30, HEXIM2, PCNT,
RASA4B, CUL4A, CACNA1S, CASQ1, CCDC43, SH3BGR, E2F6, CHRNA10, HOXC10, LMOD3, ASB16, RAB12, MYO18B, DUSP29, SCN4A, USP38, UBE3A, MYL11, GNPAT, POPDC1-AS1, TXLNB, SLC29A2, PHKG1, MYF5, KPNA4,
ASB5, NEB, NT5C1A, PRKCQ, AMPD1, PRKAR2A, SPTB, PRKAG3, ALPK3, PGPEP1L, BRF2, ATP2A1, SNORA31B, LINC01563, NAA50, AIMP2, NAA30, MACROD1, MYOT, LRRC30, RTN2, PITX2, PLCD4, CAV3, RWDD2B,
KLHL38, CAVIN4, TEAD4, PLAA, PPP1R27, TPM3, SLN, UBAC1, CLIP1, ADSS1, LINC01996, CACNB1, CDNF, TMEM11, RASA4, RPL3L, CUTC, NFE2L1, DDIT4L, TRIM63, BCL2L13, MYO18A, CFAP61, TBX15, CAPN3,
RGS9BP, ATP2A1-AS1, RAI1-AS1, NEU3, CYB5R1, UBE2D4, DEPTOR, PCBD2, TNNI1, ACVR2B-AS1, PDCD2L, YIPF7, SMTNL1, C22orf39, STK25, UBE2G1, NRAP, PITX3, DNASE1L1, HIF1AN, YBX3, C10orf71, PDLIM3, MIOS, SNORD116-12,
USF3, CACNA2D1, SAR1B, PPDPFL, ABLIM2, HECTD1, OGFOD1, LRRC47, KLHL34, RPP25L, PHKB, CNOT4, TRIM52-AS1, PVRIG, POLR3E, TMEM201, MYOD1, ENDOG, RPP14, OSBPL11, KCMF1, CHRND, SYNC, ACTA1, EIF3J,
PDE4DIP, KANSL2, C19orf47, EMC6, MYLK2, SLC8A3, NIPSNAP2, TMEM38B, HOXC9, LRRC66, TBX1, DUSP26, GRSF1, SLC16A10, CTDNEP1, PSMD3, ART3, ANO5, SLC36A2, TCEA3, PSMB5, PTGES3L, PSMC1, PACSIN3, ASNSD1,
DHRS7, CHAF1B, ASB10, SCHIP1, MRPL14, GCFC2, PRRT3-AS1, FBXO10, CHMP1B, CNBP, SAMM50, PAX7, ILRUN, XIRP2, C15orf61, GMPR, HMGN3-AS1, ZNF41, PSMD7, COPS3, ADCY9, MTLN, USP24, PRSS56, PRKAB2,
SGCA, MEMO1, MSS51, EIF2B3, RBM24, NARS2, FTCDNL1, TRIM32, LINC02308, HYAL4, CCDC28B, IPO7, FLII, ZC3HC1, ATP1B4, LRRC38, ZNF106, EPM2A, TRPT1, FASTKD5, KBTBD12, TADA2B, VGLL2, PREP, DDX19A
